Organism: Mus musculus
Source: Rat Genome Database disease ontology annotations
Evidence codes: IDA direct assay; IEP expression pattern; ISO sequence orthology

Genes annotated directly (3):
- Cd4 (CD4 antigen): treatment, ISO PMID:1828009
- Ccr2 (C-C motif chemokine receptor 2): IDA PMID:17284325
- Il27 (interleukin 27): exacerbates, IEP PMID:32307922

Further genes annotated to more specific terms (3):
- Slc26a3 (solute carrier family 26, member 3)
- Gstm1 (glutathione S-transferase, mu 1)
- Afg3l2 (AFG3-like AAA ATPase 2)

Disease: sialadenitis
A salivary gland disease that is characterized as an infection of the salivary glands.
Identifier: DOID:10303
Synonyms: chronic sialadenitides; Chronic Sialadenitis; irradiation-induced sialadenitides; Irradiation Induced Sialadenitis; Salivary Gland Adenitides; Salivary Gland Adenitis
Parent terms: is a salivary gland disease
Child terms with annotated genes: parotitis (3)
